Gene set: neurotrophin binding
Species: Homo sapiens
Database: Harmonizome dataset GO Molecular Function Annotations 2023
Description: Interacting selectively and non-covalently with a neurotrophin, any of a family of growth factors that prevent apoptosis in neurons and promote nerve growth. (Gene Ontology, GO_0043121)
Link: http://amigo.geneontology.org/amigo/term/GO:0043121
Set type: molecular function
Association: gene-molecular function associations from curated gene annotations
Measurement: association by literature curation

Genes (8):
NGFR NTRK3 NTRK2 PCSK6 SORT1 FURIN NTRK1 APEX1
